# meiotic telomere clustering (GO:0045141)

Organism: Mus musculus
Source: miEAA, GO Annotations indirect mature

microRNAs (12):
mmu-miR-3100-3p, mmu-miR-342-3p, mmu-miR-377-3p, mmu-miR-466f-3p, mmu-miR-466f-5p, mmu-miR-466q, mmu-miR-467f, mmu-miR-542-3p, mmu-miR-669c-3p, mmu-miR-672-3p, mmu-miR-692, mmu-miR-704
